# propionic acidemia

Organism: Rattus norvegicus
Source: Rat Genome Database disease ontology annotations
Evidence codes: ISO sequence orthology; ISS sequence or structural similarity

An organic acidemia that involes a nonfunctional propionyl CoA carboxylase affecting conversion of amino acids and fats into sugar for energy.

Genes annotated directly (2):
- Pcca (propionyl-CoA carboxylase subunit alpha): ISO from CTD; ISO from OMIM; ISO from ClinVar PMID:10101253; 1 more
- Pccb (propionyl-CoA carboxylase subunit beta): ISO from CTD; ISO from OMIM; ISO from ClinVar PMID:10447268

Identifier: DOID:14701
Synonyms: hyperglycinemia with ketoacidosis and leukopenia; ketotic glycinemia; ketotic glycinemias; ketotic hyperglycinemia; ketotic hyperglycinemias; ketotic II glycinemia
Parent terms: is a organic acidemia; is a amino acid metabolic disorder
